Compound: 8-HYDROXYQUINOLINE
Species: Homo sapiens
Database: DSigDB
Evidence: PubChem bioassay activity

Targets (12):
- AR (androgen receptor): Potency 2.169 uM; Potency 2.7445 uM; Potency 4.2163 uM
- BAZ2B (bromodomain adjacent to zinc finger domain 2B): Potency 10.0 uM
- CYP19A1 (cytochrome P450 family 19 subfamily A member 1): Potency 0.5448 uM; Potency 0.9738 uM; Potency 18.8336 uM
- HSPB1 (heat shock protein family B (small) member 1): Ratio Potency (uM) 0.207626 uM; Ratio Potency (uM) 0.309262 uM
- KCNK9 (potassium two pore domain channel subfamily K member 9)
- NFE2L2 (NFE2 like bZIP transcription factor 2): Potency 6.1442 uM; Ratio Potency (uM) 9.73783 uM; Potency 37.578 uM; Potency 42.1632 uM
- NR3C1 (nuclear receptor subfamily 3 group C member 1): Ratio Potency (uM) 11.1001 uM; Ratio Potency (uM) 15.2057 uM
- PPARG (peroxisome proliferator activated receptor gamma)
- SMAD3 (SMAD family member 3): Potency 3.5481 uM
- STK33 (serine/threonine kinase 33)
- TDP1 (tyrosyl-DNA phosphodiesterase 1): Potency 4.7318 uM; Potency 5.3091 uM; Potency 6.859 uM; Potency 9.6885 uM
- VDR (vitamin D receptor)
